Lafora disease
Homo sapiens, DISEASES (Jensen lab), knowledge channel; confidence from 1 to 5

A progressive myoclonus epilepsy characterized by myoclonus and/or generalized seizures, visual hallucinations, and progressive neurological decline with onset between 8 and 18 years of age that has material basis in homozygous or compound heterozygous mutation in either NHLRC1 on chromosome 6p22.3 or EPM2A on chromosome 6q24.3.

Identifier: DOID:3534
Synonyms: epilepsy, progressive myoclonic 2; EPM2; Lafora's disease; Lafora body disease; Lafora body disorder; Lafora myoclonic epilepsy
Parent terms: is a autosomal recessive disease; is a progressive myoclonus epilepsy; is a Nervous System Heredodegenerative Disorders

Genes annotated directly (2):
- EPM2A (EPM2A glucan phosphatase, laforin): confidence 5, MedlinePlus
- NHLRC1 (NHL repeat containing E3 ubiquitin protein ligase 1): confidence 5, MedlinePlus
